Organism: Homo sapiens
Source: Enrichr library Rummagene signatures
Set type: gene sets mined from supplementary tables of open-access papers
Resource: https://rummagene.com/

Labelled down (344):
ABLIM1 ACSL1 ADCY6 ADGRG1 ADIPOR1 ADNP AFTPH AGR2 AKTIP ALDH3B2 ALDH6A1 ANK3 AP1M2 ARF5 ARHGAP32 ARHGAP8 ARHGEF16 ARHGEF5 ASS1 ATP1B1 ATP2C2 ATP9A AZGP1 B3GNT3 BAMBI
BCKDHA BCL9 BCR BIK BLNK BLVRB BSPRY CACNB3 CAMK2N1 CANT1 CBLC CCNG2 CD2AP CD46 CD9 CDH1 CDH3 CDS1 CELSR2 CHST15 CKMT1A CKMT1B CLDN3 CLDN4 CLDN7
CLIC3 CNKSR1 CNNM4 COBL CPNE3 CRABP2 CREG1 CRIP2 CSAD CTNND1 CYB561 DAP3 DBNDD1 DDR1 DENND2D DGCR2 DHTKD1 DLG3 DNAL4 DSP DVL3 EFHD1 EFNA1 EFNA3 EFNA4
EFS EHF ELF3 ELL3 ELMO3 EMP2 EPCAM EPN3 EPPK1 EPS8L2 ERBB2 ERBB3 ERMP1 ESRP1 ESRP2 EVPL EXD2 EXPH5 F11R FA2H FAAH FBXO46 FLAD1 FNBP1L FOXA1
FRAT2 FUT1 FXYD3 GALNT3 GALNT6 GAREM1 GATA3 GCA GLUL GRAMD4 GRB7 GRHL2 GSE1 GTF2I H2BC13 HDHD3 HEBP2 HES1 HIP1R HOOK2 HOXC11 IARS2 IDH2 IGFBP2 IGSF3
IL17RB INHBB IRX5 ISOC1 JTB JUP KCNK1 KCTD3 KDM2A KDM5B KIAA0040 KRT15 KRT18 KRT19 KRT23 KRT7 KRT8 LAD1 LIMK2 LITAF LLGL2 LMBRD1 LPAR2 LRBA LRIG1
LRRC1 LRRC8B LSR LY6E LYPD3 MANSC1 MAP7 MAPK13 MARK2 MB MCCC1 MCCC2 MCF2L MFSD6 MKRN1 MKRN4P MOAP1 MPZL2 MREG MRS2 MRTFB MSRB2 MST1R MTUS1 MUC1
MYB MYH14 MYLIP MYO1D MYO5C MYO6 NBEAL2 NEBL NET1 NHERF1 NIPSNAP1 NPDC1 OCLN OSBPL2 OVOL2 P2RX4 PAFAH1B3 PAK4 PBX1 PDZD2 PER2 PERP PEX11B PEX6 PGAP2
PIK3C2B PIK3R3 PILRB PIP4K2C PKP3 PKP4 PLA2G12A PLEKHA6 PLEKHF2 PLS1 PLXNB1 PLXNB2 PMVK POGK PPFIA1 PPL PPP1R13L PPP2R5A PRKCD PRKCZ PRKD2 PRR15L PRR5 PRRG4 PRSS22
PRSS8 PSD4 PTPN3 PTPN6 PTPRF PYCARD RAB11FIP1 RAB17 RAB20 RAB25 RAB40A RAB40AL RAB40B RAB4A RAB5B RAP1GAP RAPGEF5 RBM47 REEP5 RGL2 RHBDF1 RHOD RNASET2 RNF103 RNPEP
RUSC1 RUVBL1 RXRA S100A14 SCNN1A SCYL3 SDC1 SEC16A SELENBP1 SELENOP SELENOW SEMA4D SERP1 SH3YL1 SHANK2 SLC20A2 SLC22A5 SLC29A2 SLC37A1 SLC38A1 SMG7 SMPDL3B SORL1 SORT1 SOX13
SPDEF SPINT1 SPINT2 SPSB3 SPTBN2 SQOR SSH3 ST14 STAP2 STK26 STX17 STXBP2 SULT1A1 SULT1A2 SULT1A3 SULT1A4 SUSD6 SYBU SYNGR2 TASP1 TBC1D30 TEAD3 TFAP2A TFAP2C TJP3
TLE3 TM7SF2 TMBIM6 TMC6 TMCC1 TMEM132A TMEM134 TOB1 TPD52 TPD52L1 TRAF4 TRAPPC6A TRIL TRPM4 TRPS1 TSC22D3 TSPAN13 TSPAN15 TTC39A TTC9 TUFT1 UBXN4 UCP2 USP18 USP21
USP41P VAMP8 VIPR1 VPS37C VTCN1 VWA1 WAC WDR37 WWC1 WWP1 XBP1 YBX2 ZFP36 ZFYVE21 ZHX2 ZKSCAN1 ZNF185 ZNF217 ZNF652

Set: PMC6145927-41467 2018 5729 MOESM6 ESM.xlsx-Breast Phenotype Genesets-Prat2010 ClaudLowPredictor 9CellLines DN
Study: PMC6145927
